ferric iron binding
Danio rerio, Gene Ontology annotations

Binding to a ferric iron ion, Fe(III).

Identifier: GO:0008199
Parent terms: is a iron ion binding
Aspect: molecular function
Evidence codes: IEA electronic annotation; ISS sequence or structural similarity

Genes annotated directly (3):
- fthl30 (ferritin, heavy polypeptide-like 30): enables, IEA
- fxn (frataxin): enables, IEA
- miox (myo-inositol oxygenase): enables, ISS
